Gmp-like cells, Embryoid body
Homo sapiens, singleCellBase

Papers: Expression of RUNX1-ETO Rapidly Alters the Chromatin Landscape and Growth of Early Human Myeloid Precursor Cells
Tissue: Embryoid body

Markers, PMID 32460028 (1):
- LYZ (lysozyme)
